Organism: Drosophila melanogaster
Source: FlyEnrichr library GO Biological Process GeneRIF
Set type: genes linked to the term through PubMed papers that mention both

Genes (12):
Nlg4, dpp, Actbeta, hh, anchor, Wnt6, Khc-73, tkv, wit, yki, Mad, Pngl

Gene set: BMP signaling pathway (GO:0030509)
